GO term: phenylalanine-tRNA ligase complex
Species: Rattus norvegicus
Database: Gene Ontology annotations
Description: An enzyme complex that catalyzes the ligation of phenylalanine to tRNA(Phe), forming L-phenylalanyl-tRNA(Phe).
Identifier: GO:0009328
Parent terms: is a catalytic complex; part of cytoplasm
Aspect: cellular component
Evidence codes: IBA biological aspect of ancestor; ISO sequence orthology; ISS sequence or structural similarity

Genes annotated directly (2):
- Farsa (phenylalanyl-tRNA synthetase subunit alpha): part of, ISS; IBA; ISO
- Farsb (phenylalanyl-tRNA synthetase subunit beta): part of, ISO
